co-transcriptional mRNA 3'-end processing, cleavage and polyadenylation pathway
Homo sapiens, Gene Ontology annotations

Any process involved in transcription termination-coupled 3' processing of RNA polymerase II mRNA transcripts by the 3' end cleavage and addition of a poly(A) tail.

Identifier: GO:0180010
Synonyms: cotranscriptional 3' processing of RNA polymerase II mRNA transcripts
Parent terms: is a mRNA 3'-end processing; is a co-transcriptional RNA 3'-end processing, cleavage and polyadenylation pathway
Aspect: biological process
Evidence codes: IBA biological aspect of ancestor; IDA direct assay; IEA electronic annotation; IMP mutant phenotype; NAS non-traceable author statement; TAS traceable author statement

Genes annotated directly (13):
- CPSF3 (cleavage and polyadenylation specific factor 3): involved in, IDA PMID:8929409
- CPSF6 (cleavage and polyadenylation specific factor 6): involved in, IDA PMID:29276085
- CPSF7 (cleavage and polyadenylation specific factor 7): involved in, IDA PMID:29276085
- CSTF3 (cleavage stimulation factor subunit 3): involved in, IDA PMID:7984242; IBA
- NUDT21 (nudix hydrolase 21): involved in, IDA PMID:29276085
- PAPOLA (poly(A) polymerase alpha): involved in, IDA PMID:19224921; TAS; IEA
- PAPOLB (poly(A) polymerase beta): involved in, IEA
- PAPOLG (poly(A) polymerase gamma): involved in, TAS; IEA
- PCF11 (PCF11 cleavage and polyadenylation factor subunit): involved in, NAS PMID:11060040
- RBBP6 (RB binding protein 6, ubiquitin ligase): involved in, TAS
- SSU72 (SSU72 homolog, RNA polymerase II CTD phosphatase): involved in, IMP PMID:20861839; IBA
- TUT1 (terminal uridylyl transferase 1, U6 snRNA-specific): involved in, IDA PMID:21102410; TAS
- XRN2 (5'-3' exoribonuclease 2): involved in, TAS

Genes annotated directly: involved in, IBA (6):
SSU72L1, SSU72L2, SSU72L3, SSU72L4, SSU72L5, SSU72L6
